GO term: negative regulation of adiponectin secretion
Species: Macaca mulatta
Database: Gene Ontology annotations
Description: Any process that stops, prevents, or reduces the frequency, rate or extent of the regulated release of adiponectin from a cell.
Identifier: GO:0070164
Synonyms: down regulation of adiponectin secretion; down-regulation of adiponectin secretion; downregulation of adiponectin secretion
Parent terms: is a negative regulation of hormone secretion; is a negative regulation of protein secretion; is a negative regulation of multicellular organismal process; is a regulation of adiponectin secretion
Regulates: negatively regulates adiponectin secretion
Aspect: biological process
Evidence codes: IEA electronic annotation

Genes annotated directly (3):
- RAB11FIP1 (RAB11 family interacting protein 1): involved in, IEA
- RAB11FIP3 (RAB11 family interacting protein 3): involved in, IEA
- RAB11FIP5 (RAB11 family interacting protein 5): involved in, IEA
